TG(18:4(6Z,9Z,12Z,15Z)/22:5(4Z,7Z,10Z,13Z,16Z)/22:6(4Z,7Z,10Z,13Z,16Z,19Z))
Homo sapiens, Harmonizome dataset HMDB Metabolites of Enzymes

Link: http://www.hmdb.ca/metabolites/HMDB55493
Set type: metabolite
Association: protein-metabolite associations by manual literature curation
Measurement: association by literature curation

Genes (34):
MOGAT2 MTTP MOGAT1 MOGAT3 PNLIP PNLIPRP2 MGLL LPL PNPLA3 APOA5 APOC3 LIPA APOB CD36 PNLIPRP1 LIPE LIPC SLC27A1 CETP APOA1 PNPLA4 CEL CPT1B DGAT2 CES1
APOA4 CPT1A P4HB DGAT1 APOE CPT2 PLB1 LIPG LIPF
